# Kallmann syndrome

Organism: Homo sapiens
Source: Enrichr library Rare Diseases AutoRIF ARCHS4 Predictions
Set type: genes associated with a disease
Resource: https://amp.pharm.mssm.edu/geneshot/

Genes (200):
ABAT, ADAMTS7, ADGRB2, ADGRL1, ADGRL2, AFDN, AFF4, AGAP1, AGPAT4, APBB1, APBB2, APP, ARHGAP21, ARHGAP35, ARHGEF17, ARHGEF40, ARVCF, ASAP3, ATN1, B3GAT1, B4GALNT4, BMPR2, C14orf132, CACHD1, CACNG7,
CADM4, CD276, CDC42BPB, CDC42EP4, CDH2, CDON, CELF3, CELSR2, CHD7, CHST3, CLIP2, CLIP3, CNTFR, CORO2B, CRMP1, CSNK1E, CTIF, CTNND2, DAB2IP, DAG1, DBN1, DCHS1, DCLK1, DCLK2, DCTN1,
DDR1, DENND2B, DIP2C, DLG5, DNAAF9, DPYSL3, DPYSL4, DPYSL5, DYNC1LI2, EFS, ENAH, EPN2, EXOC6B, EXTL3, FAM131B, FAM168A, FAM171A1, FAM171A2, FBN3, FBXL7, FERMT2, FEZ1, FGFR1, FMNL2, FNBP1L,
FSCN1, FXYD6, FZD3, FZD7, GDI1, GPC1, GPRC5B, GRIK5, GTF2IP4, HIP1, HS6ST1, IGFBP2, IGLON5, IL17RD, INPP5F, ITSN1, JAM3, KIF1A, KIF1B, KIF3C, KLC1, LAMB2, LLGL1, LRIG1, LRP4,
LRRC4B, LRRN1, MAGED1, MAGED4B, MAGI1, MAP2, MAP4, MAP4K4, MAPK8IP1, MARCKSL1, MEGF8, MEIS3, MPDZ, MTCL2, MVB12B, MYEF2, MYH10, NAV1, NAV2, NCAM1, NCKAP1, NDFIP1, NEO1, NFASC, NFATC4,
NINL, NLGN2, OBSL1, OLFM2, PAFAH1B1, PALM, PCBP4, PCDHGC3, PHLDB1, PLEKHG5, PLXNA1, PLXNB1, PNMA1, POU3F3, PRR36, PRRC2B, PTMS, PTOV1, PTPN13, PTPRD, PTPRG, PTPRM, PTPRS, QKI, RABGAP1,
RBFOX2, RCOR2, RGMA, ROBO1, SALL2, SASH1, SCARB2, SCD5, SCRN1, SDC3, SDK1, SELENON, SEMA6A, SEPTIN3, SFRP1, SH3BP4, SH3PXD2B, SHC2, SLC22A17, SMO, SPTAN1, STOX2, SYT11, TAFA5, TBC1D16,
TCAF1, TEAD1, TEAD2, TENM3, TENM4, TIMP2, TJP1, TLN2, TMEFF1, TMEM47, TTYH3, TUBB2B, USP22, VANGL2, VAT1, WASF3, WSCD1, ZCCHC14, ZCCHC24, ZFYVE9, ZNF219, ZNF358, ZNF423, ZNF532, ZNF618
